Organism: Sus scrofa
Source: Gene Ontology annotations
Aspect: molecular function
Evidence codes: IEA electronic annotation

Genes annotated directly (1):
- GATB (glutamyl-tRNA amidotransferase subunit B): enables, IEA

GO term: asparaginyl-tRNA synthase (glutamine-hydrolyzing) activity
Catalysis of the reaction: L-glutamine + aspartyl-tRNA(Asn) + ATP = L-glutamate + asparaginyl-tRNA(Asn) + phosphate + ADP.
Identifier: GO:0050566
Parent terms: is a carbon-nitrogen ligase activity, with glutamine as amido-N-donor; is a catalytic activity, acting on a tRNA
